Organism: Homo sapiens
Source: miEAA, miRTarBase mature

microRNAs (14):
hsa-miR-124-3p hsa-miR-1265 hsa-miR-140-3p hsa-miR-4505 hsa-miR-4690-3p hsa-miR-4787-5p hsa-miR-485-5p hsa-miR-5589-5p hsa-miR-5685 hsa-miR-5787 hsa-miR-6802-3p hsa-miR-6840-3p hsa-miR-6879-3p hsa-miR-6884-5p

microRNA set: GUK1
